Set: Biliary Atresia
Species: Homo sapiens
Database: Harmonizome dataset HuGE Navigator Gene-Phenotype Associations
Description: A cholestasis characterized by blockage of the ducts that carry bile from the liver to the gallbladder. (Human Disease Ontology, DOID_13608)
Set type: phenotype
Association: gene-phenotype associations by automated GWAS curation
Measurement: genetic association by text-mining

Genes (23):
ADD3 ADIPOQ CCN2 CCR5 CD14 GPC1 HLA-A HLA-B HLA-DPB1 HLA-DQA1 HLA-DQB1 HLA-DRB1 ICAM1 IFNG IL10 IL18 IL1A IL1B IL4 ITGB2 MIF USF2 XPNPEP1
